PIF5 (phytochrome interacting factor 3-like 6)
Arabidopsis thaliana, UniBind robust binding sites

Method: ChIP-seq peaks with a well-placed motif match, within 1000 bases of a transcription start site

Genes with a site, most supported first (2084):
AT1G01100, IQD18, KCS1, AT1G01260, BPS1, AT1G01630, ATAF1, AT1G04043, AT1G01830, AT1G01840, NAC004, AT1G02350, GA2OX6, AT1G02660, AT1G02670, AT1G03590, PSB27, FLA9, SHY2, KAB1, AT1G05870, AT1G06070, AT1G04453, ARA-2, TPS7,
bZIP52, LSH6, SMO2-1, AT1G07500, ftsh10, ECA4, AXS2, ACHT4, AT1G09520, AT1G04753, AT1G10090, PUB18, AT1G11210, MLO2, AT1G11960, AT1G11970, AT1G05003, AFP2, AT1G05037, ELF5A-1, AT1G05133, AT1G15120, AT1G05197, TPL, AT1G16850,
EPR1, AT1G19110, AT1G05473, JAZ1, AT1G19210, AT1G19310, iqd32, ERD10, AT1G20460, AT1G21050, AT1G21590, AT1G21835, FRO3, AT1G23710, LGT9, AT1G24600, ASB1, AT1G25275, PFT1, AT1G25550, AT1G06053, STZ, AT1G28260, AT1G28265, GRX480,
COR413IM1, AT1G30440, AT1G30690, AT1G06373, AT1G06627, AT1G06633, AT1G32920, NAC014, GTL1, AT1G33590, EPF2, AT1G35510, AT1G49500, AT1G49730, AT1G49740, AT1G50450, AT1G50630, PME1, AT1G56220, ZIP4, AT1G59910, PUB19, AT1G62420, CDI, AT1G67050,
AT1G67590, AT1G67880, ATTPS6, AT1G08993, AT1G68670, MGP3, AT1G69000, BIM2, AT1G09063, AT1G69570, AT1G09177, AT1G70420, AT1G09197, AT1G71015, AT1G71520, AT1G09307, JAZ6, EXO70D1, GER1, AT1G72620, AT1G73120, AT1G73130, AT1G73480, NUDT21, MPK15,
MIR159a, AT1G09417, SS2, AT1G74450, AT1G74840, AT1G09537, AT1G75170, AT1G09543, AT1G75180, AT1G75190, AT1G09557, CKX5, AT1G76170, AT1G76600, AT1G76878, AT1G77290, AT1G09733, NAC032, AT1G09773, AT1G78040, AT1G78140, AT1G78150, AT1G78250, AT1G78410, BEH4,
AT1G80280, AT1G80290, ATXRCC1, AT1G80430, NHO1, RHA2B, AT2G04015, IDD4, AT2G04185, TOM3, SPP, RIPK, AGL44, AGP9, MPK7, HBI1, AT2G18310, AT2G18320, PHYB, AT2G18969, AT2G20515, FLA6, GRP7, AT2G21670, GRF1,
GH3.3, AT2G25460, AR781, AT2G26690, AT2G26692, LBD13, NET4B, CYS2, AT2G31981, AT2G32140, AT2G32150, AT2G08535, RLP22, ATP3, RLP26, AT2G34930, VSR5, AT2G08775, AT2G35880, ABI5, AT2G08935, AT2G38465, MTP11, RPL23AA, AT2G09140,
AT2G40270, EXPA8, AT2G40640, ERS1, AT2G09215, EEL, AT2G41760, AT2G09355, AT2G09360, AT2G42365, MAX2, AT2G09405, PAR1, AT2G43140, AT2G09445, AT2G09450, PEN2, AT2G44770, AT2G09585, AT2G09590, AT2G44920, GAE4, AT2G45610, AT2G09655, AT2G45685,
AT2G45820, PIP1B, ABIL1, GBF3, AT2G46308, CRF5, AGP16, PRR9, MIR408, AT2G47210, AT3G01490, TMAC2, RAD23C, MEE31, STE1, AT3G03790, AT3G03870, AT3G04855, AT3G01665, AT3G01675, INVH, AT3G05830, RCI2B, AT3G05910, TBL10,
AT3G06085, AT3G06125, A/N-InvC, ACLB-1, AT3G66652, AT3G01885, AT3G06895, U4.2, AIR12, AT3G07470, AT3G07480, AT3G08030, AT3G08636, AT3G08640, AT3G09690, SCPL49, AT3G10415, SPD1, AT3G10720, AT3G11415, AT3G11420, FLA18, FAD2, BUG22, AT3G12320,
TRFL9, AT3G12590, NUDT16, AT3G02605, BRG3, PRA8, MIR823, AT3G02895, AT3G14430, NTMC2T6.2, AT3G14595, CYP72A11, AT3G15200, AT3G03035, AT3G03045, AT3G15350, IAA19, AT3G15770, AT3G03345, TOC120, AT3G03375, TPR2, AT3G16850, AT3G17580, JAZ3,
AT3G18060, AT3G03615, BGLU44, PUB29, ACT2, PMT5, PUT5, AT3G19560, BUB3.1, PUM5, AT3G20640, AT3G21320, IAA2, IAA7, DVL21, HGL1, AT3G23910, BAM1, GATA1, ALDH2C4, AT3G24518, AT3G04745, AT3G25715, AT3G25716, RTFL16,
CYP71B23, CCL, AT3G27210, AT3G27590, AT3G27680, LHCB2.3, KLCR2, AFP3, NIT1, AT3G07295, AT3G45850, AT3G46700, TCP14, PYE, WNK3, AT3G49115, PSK4, KICP-02, AT3G08135, AT3G50800, AT3G51370, AT3G51670, AT3G53170, NodGS, AT3G53380,
AT3G53390, AT3G54000, AT3G54190, AT3G54200, BME3, AT3G55240, AT3G55570, SIB1, SCE1, AT3G58640, DL1E, AT3G60200, BRH1, SLD1, AT3G09685, AGP20, AT3G61826, AT3G61829, AT3G61960, PIL2, AT3G09845, AT3G62620, AT3G62640, AT3G62650, GID1B,
AT4G00810, AT4G01245, AT4G01335, AT4G01400, AT4G01410, AT4G03010, PETC, SRF3, AT4G04625, FBS3, PSBQ-2, AT4G09035, MYB6, MPK5, AT4G13540, AHL20, APS3, OASA1, FdC1, ABCG42, AT4G06335, AT4G16490, AT4G16500, AT4G16510, AT4G17280,
NS1, AT4G17420, ERF-1, AT4G17670, WRKY28, BIN2, BEH3, AT4G06855, AT4G18900, AT4G18950, EDR2, AT4G19110, AT4G19390, MIR168a, AT4G21570, AT4G21740, TPPG, ACR7, AT4G07235, AT4G07240, AT4G25260, AT4G25280, SAP10, AT4G25390, AT4G07385,
CBF2, SHV3, BBX28, CRF4, AT4G28240, AT4G28290, YUC8, DER1, AT4G29440, XTH18, AT4G30410, AT4G30490, AT4G30500, AT4G08305, AT4G30650, AT4G30660, AT4G08665, AT4G32290, AT4G32480, AT4G33467, AT4G33490, ABF3, CAD5, ALDH3I1, CIB1,
AT4G34540, AT4G34800, AT4G35720, AT4G35850, FBS4, AT4G36010, AT4G36370, BEE2, AT4G36770, AT4G09485, BRU6, LBD39, AT4G38730, AT4G09865, AT4G39630, GGT1, MIPS1, AT5G01070, AT5G00785, SIS, FHL, AT5G02530, AT5G02580, AT5G03140, DIP2,
AT5G03330, AT5G04550, SIR, CEV1, AT5G05180, AT5G05965, PGIP1, AT5G06970, AT5G06980, AT5G01275, AT5G07080, DGK1, AT5G01475, AT5G10740, AT5G10745, U6.11p, AT5G11970, AT5G01925, AT5G12043, AT5G13100, SIG4, AT5G13760, AT5G14690, SAG101, AT5G15040,
AT5G15220, AT5G15265, KIN2, AT5G16010, SAUR22, SAUR23, SPL7, NSH3, AT5G02955, AT5G19190, AT5G21105, AT5G23280, AT5G23850, AT5G03785, AT5G03955, AT5G25290, DGR2, BTI3, MIR166e, AT5G41908, CML37, COR27, MYA2, AT5G06935, AT5G06945,
AT5G06985, AT5G06995, AT5G47420, AT5G07015, NF-YB2, BBX8, AT5G48540, AT5G49100, ATTPPA, BETA-OHASE 2, AT5G52580, AT5G53220, AT5G08095, HB52, BBX29, ckl12, AT5G08745, AT5G08755, AT5G08830, NET4A, SNX2a, AT5G58450, PSY1, AT5G58660, RHL41,
AT5G08975, AT5G09020, AT5G09035, AT5G09040, AT5G61997, GT18, AT5G09055, BAG7, AT5G62400, AT5G09085, HA11, AT5G09170, SNRK2.5, PDF2.5, AOX2, AT5G64220, SDH2-3, GCL1, AT5G65290, ACR1, AT5G66080, AT5G66090, AT5G66310, AT5G66580, DAR3,
SNRK2.3, AT5G67200, LHY, AT1G01305, AT1G01310, UGT72B3, TBL25, LEA14, AT1G01490, AT1G01500, PIP1C, SPPL4, ARK2, SPL8, AT1G02180, AT1G02190, NIMIN1, CLPP5, AT1G02813, AT1G02816, AT1G02990, AT1G03220, ATDUF1, DBE1, NET3A,
AT1G03610, AT1G03982, AT1G03990, AT1G04000, TPR4, AT1G04540, AT1G04770, AT1G04990, AT1G05340, AT1G05410, AT1G04397, AT1G04407, AT1G06002, SKIP16, AT1G06120, AT1G06148, GSK1, PDS1, GAUT6, AT1G07128, STN1, AT1G07135, HAI2, DSI-1VOC, AT1G07660,
CPNIFS, ENODL18, H2AXA, AT1G08890, ERD6, AT1G08940, PGSIP5, GolS3, AT1G04697, AT1G09390, GLP5, AT1G10140, SK18, SD1-13, AT1G11820, AT1G04913, AT1G11880, SEC22, ACR8, AT1G12510, PP2-A12, RBL6, AT1G12760, RSH2, AT1G12990,
CYP71B2, MIR8166, RTFL17, RAV1, WRKY4, AT1G14270, PKS2, UTR3, MIOX1, AT1G14580, GAI, MBD10, GLYI4, AT1G15670, AVP1, WAKL4, WAKL5, RAD23A, AT1G05257, UP6, AT1G16740, CYP72C1, AT1G17230, AT1G17345, AT1G17350,
AT1G17850, AT1G17860, AT1G05373, AT1G05377, BEE1, AT1G18740, AT1G18900, AT1G18910, AT1G19000, ARF19, AT1G05477, AT1G05483, AT1G05487, AT1G19230, PARVUS, AT1G19330, AT1G19340, RRA3, AT1G19460, AT1G19490, DHAR1, GAMMA CA1, AT1G19660, SMT2, OPCL1,
AT1G20515, HMGB3, AT1G20770, SAUL1, AT1G20890, AT1G05613, AT1G21000, AT1G21080, IGMT1, IGMT3, AT1G05653, AT1G21326, AT1G21400, AT1G21680, AT1G22060, AT1G05727, AT1G22180, MBD8, AT1G22320, UGT85A2, ATL15, AT1G22600, MYB3, A/N-InvD, AT1G22660,
GI, AT1G23440, AT1G24147, AT1G05863, AT1G25230, TLP10, AT1G05963, TEM1, PERK10, AT1G26270, AT1G27100, AT1G06083, AT1G27300, TAF4B, AT1G27921, GH3.17, DYL1, LCR31, ERD2, AT1G06257, AT1G29420, SAUR63, AT1G29450, AT1G06263, AT1G06267,
AT1G06273, AT1G06277, AT1G06283, AT1G29460, AT1G29465, AT1G29500, NUDX25, AT1G30550, G3Pp3, AT1G30630, AT1G30640, AT1G30720, AT1G31130, AT1G06533, AT1G32650, AT1G06677, AT1G33610, AT1G35350, AT1G35430, NIA2, AT1G40104, BZIP60, TRX5, AT1G47970, CIPK17,
DGAT3, AT1G48330, WNK7, AT1G07573, AT1G51130, AT1G07733, AT1G07737, AT1G51400, AT1G51402, AT1G51790, AT1G07773, AR791, AT1G52342, IAA6, AT1G07843, NAC019, SPA4, ERF8, AT1G53180, AT1G53560, AT1G53620, ALDH7B4, AT1G54110, AT1G54740, FRUCT5,
PLDEPSILON, PRA7, AT1G55240, AT1G55340, AT1G55690, AT1G55805, UKL3, HAC4, AT1G08087, NAC1, GolS2, AT1G56660, AT1G56670, Cand1, PUP18, AT1G08213, AT1G08217, ALA3, AT1G60010, AT1G61100, AT1G61370, WRKY6, AT1G62370, FMO GS-OX4, TOPP3,
AT1G64050, MAKR2, AT1G08653, AT1G64140, AT1G64385, MGL, G-TMT, AT1G65830, AT1G65845, cICDH, TMK1, CMPG1, AT1G66500, AT1G66510, ABO3, MIR163, LIG6, AT1G66940, ABA4, AT1G67310, AT1G67360, AT1G67365, REV3, LOX6, AT1G67785,
AT1G67792, AT1G67900, AT1G67910, AT1G67920, BBX27, AT1G08997, AT1G68580, AT1G68620, TCP12, AT1G09047, RPK1, WRKY57, ELF5A-3, AT1G69800, AT1G69890, AT1G09173, AT1G70600, ABCB26, MIR777, AT1G70650, AT1G70790, AT1G71080, AT1G71090, AT1G71695, CK1,
AT1G72190, AT1G72200, AT1G72460, AT1G09327, AT1G72600, AT1G09337, AT1G72820, NF-YA3, BGAL17, PYL3, PEPR1, KTI1, AT1G73390, AT1G73885, CLE13, AT1G73970, GASA6, AT1G74770, AT1G74780, AT1G74790, TIFY10B, AT1G75070, BZR1, AT1G75295, AT1G75360,
UBC16, AT1G75460, AT1G75490, AT1G75810, AT1G09577, CLV1, CDSP32, sks5, AT1G76240, CP12-3, AT1G76570, OPR1, GT2, SKP2B, AT1G77280, AT1G77480, TAPX, AT1G77640, SULTR1;2, UNE2, AT1G78230, UGT85A4, AT1G78280, AT1G09803, GRF2,
AT1G09807, AT1G78310, GSTU19, AT1G78420, MSL6, TBL42, AT1G78790, AT1G78850, CYP79C1, OCT5, AT1G79520, AT1G79529, GAPCP-1, SYP52, AT1G80040, AT1G80130, AT1G80133, AT1G80440, TPR1, AT1G80580, WRKY40, AT1G80870, PDE345, At17.1, PIN4,
AT2G01422, AT2G01810, PP2-B10, AT2G02370, AT2G03240, AT2G04505, AT2G03700, LACS8, ZAP1, AT2G04885, AT2G05786, AT2G05790, AT2G10940, AT2G14878, GH3.1, FUT4, UGT73B4, AT2G15580, AT2G15830, AT2G16380, AT2G06635, PIP2;8, AT2G06955, AT2G17500, ERD7,
VND1, AT2G18070, AT2G18090, GUT15, AT2G18690, AT2G18735, AT2G18740, AT2G18940, HPT1, HA1, AT2G18980, AT2G19130, AT2G19180, AT2G19460, MUR3, AT2G20562, PIA1, AT2G20635, AT2G21210, PLAT2, AT2G22180, AT2G22426, AT2G22760, NAI1, AT2G22790,
AT2G07850, bZIP6, AT2G22880, SCPL11, AT2G07855, scpl10, WRKY15, AT2G23321, XLG1, LYK4, ASG1, AT2G07975, AT2G07985, AT2G24280, AT2G24625, AT2G24780, COL3, RLP21, EBF1, AT2G25964, ftsh4, HSFA2, KT1, EIL1, AT2G27500,
AT2G08210, AT2G27830, AXS1, AT2G28130, PLL4, CXIP4, AT2G28920, AT2G08305, GSTU5, AT2G29452, TUB7, ENOC, UGT71D1, AT2G30020, MAPKKK14, SIP4, AT2G30362, AT2G08395, AT2G30780, AT2G31005, AT2G31010, AT2G08435, AT2G31390, AT2G31580, AT2G31585,
UGT74D1, AT2G31800, AT2G31810, AT2G32970, SAR1, RALFL18, AT2G33180, RD20, AT2G33685, AT2G33690, PP2CG1, EMB3113, AT2G08645, AT2G34110, AT2G34186, AT2G34190, AT2G34350, CYP710A1, AT2G34655, AT2G08715, RPA, PGSIP7, AT2G35910, PUB23, EDA12,
AT2G08780, AT2G36220, AT2G36580, AT2G36770, AT2G08845, PIP2B, TBL15, AT2G37750, AKR4C8, PHT4;2, AT2G08940, CAX1, AT2G38180, AT2G38250, PYL4, LTP2, HTA8, AT2G38820, AT2G08990, AT2G39000, MLO12, AT2G39415, AT2G39420, AT2G09050, ABCB6,
ACR9, AT2G39650, BIK1, AT2G09070, AT2G09075, AT2G39860, AT2G39865, AT2G39870, HSPRO2, AT2G40004, AT2G40008, AT2G40110, KT2, MYBC1, AT2G09225, AT2G41105, CAM2, BHLH100, AT2G41380, AT2G41640, AT2G41830, PGAZAT, AT2G41870, OXS2, AT2G42180,
AT2G42190, BZIP34, AT2G42388, AT2G09380, AT2G42770, AT2G42780, CSY3, AT2G42900, AT2G42910, PIF4, AT2G43120, IQD14, AT2G43700, SSI2, AT2G44130, AT2G09530, AT2G44500, AT2G09535, AT2G44660, AT2G44730, AT2G44735, AT2G09540, AT2G45040, AT2G45300, AT2G09605,
AT2G45360, AT2G09620, AT2G09625, AT2G09630, AT2G09635, AT2G45590, TCP9, AT2G45720, AT2G45730, PEX11D, DTA2, BAM7, ROPGEF4, AT2G46000, BRM, SPA1, AT2G46360, AT2G09725, AT2G46520, AT2G09730, RS31a, AT2G09750, ROPGAP3, GulLO5, ZAT,
CCA1, AT2G09765, AT2G09780, ABCB4, AT2G47010, PTI1-4, SPL1, AT2G09915, ALG3, TSPO, AT2G47790, Tic20-II, AT2G47844, AT2G47850, AT2G48000, RKF3, AT2G48020, AT3G01190, AT3G01202, HB-1, CA1, PPT2, AT3G01560, AT3G01690, AT3G01055,
AT3G01820, AT3G01830, AT3G01850, AT3G01860, WRKY45, SRG3, AT3G01075, AT3G02120, LBD41, IPP2, AT3G02790, GASA5, AT3G02890, MCC1, HSFA1E, CSLD3, AT3G03150, AT3G03160, AT3G03170, AT3G03210, AT3G03847, SAUR26, AT3G04000, GAPC1, AT3G04210,
WRKY39, IAA16, AT3G04930, ACP1, GID1A, AT3G05130, AT3G05500, AT3G01795, RCI2A, AT3G06070, AT3G06150, AT3G06160, AT3G01855, AT3G06590, AT3G06750, AT3G06760, AT3G06770, AT3G01895, AT3G06780, BRCC36B, AT3G06840, AT3G06868, AT3G06870, LCR43, AT3G07255,
AT3G07260, AT3G01965, AT3G07350, AT3G08670, S6K2, ATSIK, AT3G08890, AT3G09720, AT3G09730, AT3G10015, AT3G10020, AT3G10260, NAC053, AT3G10815, AT3G10820, AT3G10910, SAG20, PP2CA, AT3G02395, AT3G02405, AT3G02425, AT3G11490, DGD1, PUB24, ANT1,
UBP13, AT3G12640, AT3G13040, AT3G13310, AT3G13430, AT3G02775, ATBFRUCT1, RHD3, AT3G13880, AT3G02805, AT3G02815, AT3G14067, FAB1B, AT3G14360, NCED3, GGPS3, AT3G14560, AT3G02995, SWEET2, AT3G14840, HCF243, AT3G15115, AT3G15470, AT3G15548, AT3G15550,
AT3G15570, AT3G15578, AT3G15630, AT3G15635, MBD11, AT3G15810, NAI2, PDX1.2, AT3G03225, DELTA-TIP, JR1, MPPalpha, ATL2, AT3G03425, AT3G03435, AT3G03445, AT3G17100, CIPK1, AT3G17770, AT3G17780, PAP17, MPK9, AT3G18250, BTS, AT3G19274,
PUB25, AT3G19390, AT3G19540, AT3G03925, AT3G19895, AT3G20340, EIN3, AT3G20820, NF-YA9, AT3G21215, MKK5, AT3G21670, SGP2, AT3G22070, AT3G22160, IQD5, AOX1A, WNK2, AT3G22440, AT3G22970, TDR1, EDA6, AT3G23480, AT3G23690, AT3G04595,
GAE6, GR1, AT3G24840, AT3G24929, AGC2-1, AT3G25400, AT3G25597, EDF3, AT3G26440, TIP2, TSO2, AT3G05305, AT3G28193, PRE5, MYB30, AT3G29240, SDR4, AT3G05945, AT3G06615, CAF1a, AT3G44326, TET3, AT3G46450, TRFL1, AT3G46610,
AT3G46630, PCL1, AT3G46690, ASN1, AT3G47341, PHS1, AT3G07775, AT3G47540, AT3G47830, SUO, RR5, AT3G07945, AT3G48515, CXE12, NAC062, AT3G49540, LSU3, ATG13, AT3G49810, ARLA1C, MYB77, AT3G50400, AT3G08125, AT3G08130, AT3G50690,
BEH1, MNP, HB28, AT3G50895, AT3G50900, AT3G50910, LTI30, XERO1, AT3G51210, AT3G51230, F3H, AT3G51400, FER, AT3G51890, AT3G51950, AT3G51980, AT3G51990, AT3G52060, AT3G52070, AT3G08230, AT3G52105, AT3G52110, SEX4, SYP122, AT3G52470,
AT3G52500, AT3G52520, AT3G52800, MDAR1, AT3G08345, AT3G53670, AT3G53980, AT3G54040, HCEF1, AT3G54100, PUMP1, AT3G08405, AT3G54500, AT3G54510, AT3G54680, PDIL1-3, AT3G55430, TPI, P5CS2, SZF1, AT3G56050, AT3G56080, AT3G56085, AT3G56200, AT3G56720,
AT3G08745, AT3G08755, AT3G08765, AT3G08775, AT3G08905, AT3G57450, NAGK, AT3G57570, AT3G57630, AT3G57880, AT3G58060, AT3G09095, BZIP61, AT3G58700, HAT3, AT3G09365, ZPR2, AT3G60960, AT3G61260, AT3G61270, RRP41, CRF6, AT3G61800, ARF18, HB-12,
AT3G62120, LCD, ABCB21, TBL6, AT3G62400, BZIP53, AT3G62630, AT3G62695, AT3G62940, TIR1, EDL3, AT3G63070, AT3G63380, AT3G63460, scpl40, TTA2, AT3G63510, UNE11, AT4G00085, EDA8, AT4G03555, AT4G03575, AT4G03585, BSK3, LIF2,
ECA2, AT4G00905, CPL3, ADNT1, GBF2, AT4G01210, WRKY47, STP7, AT4G02055, PRL, SUS3, SAG21, MIR2936, AT4G02410, AT4G02940, GRH1, AT4G03200, DFL2, PUX4, RbcX1, NDB2, AT4G05070, AT4G05071, AT4G08170, EXO,
AT4G09890, AT4G05765, BTI2, GPX6, AT4G11800, AT4G12115, AT4G05965, AT4G12130, AT4G12270, TPPF, AT4G13180, AT4G13790, AT4G13820, J20, AT4G14490, AT4G14500, AT4G06195, AT4G14548, AT4G06280, AT4G14900, AT4G14990, ABCG30, CYP702A3, AT4G16105, AT4G16180,
AT4G16190, PHYD, OPT3, TPS03, AT4G06425, AT4G16983, RLM3, HAT1, ERF6, G3Pp4, AT4G17560, AT4G17720, SYP23, GOX3, DEG5, AT4G18540, AT4G18810, AT4G18815, AT4G18820, CYP707A1, AT4G06890, AT4G19430, AT4G19460, AT4G06920, AT4G20250,
PCAP1, AAT1, AT4G21930, sks4, AT4G22240, AT4G22250, ORP2A, NYE1, PYR4, AGL19, AT4G23015, AT4G23050, GSH1, WRKY29, AT4G23620, BTI1, CRF2, AT4G23840, NdhS, AT4G23895, ALL1, AT4G24090, AT4G24100, AT4G24110, AT4G07245,
YSL1, AT4G07250, WRKY7, AT4G24310, AT4G24565, DIC2, PMSR4, OLEO1, AT4G07345, AT4G25160, AT4G25170, SHB1, AT4G07395, DREB1A, SLK1, ACYB-2, AT4G25580, AT4G25620, FIB2, AT4G25670, AT4G25680, AT4G25690, BETA-OHASE 1, AT4G07805, AT4G07845,
PPI1, AT4G07865, AT4G27510, AT4G27657, MIR828, ACBP2, AT4G27870, MTM1, AT4G28085, AT4G28088, AT4G28330, ABCB23, IAA11, PSB28, AT4G28703, AT4G29090, AT4G29270, LCR23, ACHT2, AT4G08205, AT4G29700, PRHA, LCR61, AT4G30180, HA2,
XTH24, AT4G30350, AT4G30780, AT4G08355, AT4G30790, scpl29, AT4G31070, AT4G31075, AT4G31080, AT4G31360, WIN2, AT4G08585, AT4G31960, VAMP711, AT4G32160, SHS1, AT4G32680, GLB3, AT4G32930, AT4G08775, FAB1A, AT4G08785, ADR1-L1, BAK1, AT4G33440,
AT4G33625, EX1, AT4G33905, AT4G33980, UGT73B3, UGT73B1, AT4G34140, AT4G34180, EDA9, AT4G34760, AT4G34770, AT4G34790, AT4G34920, SLP2, AT4G09065, CAT2, AT4G35380, PIRL4, MRPL11, AT4G35750, LTO1, SEN1, STY17, AT4G35985, AT4G35987,
AT4G36052, BGAL3, AT4G09295, AT4G09305, AT4G36500, PMT6, AT4G09375, GBF1, BEH2, AT4G36790, ACD2, PLP1, CYP81D4, CYP81F4, KAI2, AT4G37480, AT4G37510, AT4G09515, ACA2, HKL3, ELI3-1, AT4G38060, ROPGEF1, AT4G09705, GRP2,
AT4G09755, AT4G38820, AT4G38825, CRK26, AT4G38840, SAUR15, AT4G38860, AT4G39040, VHA-A3, RD19, SHL1, CCR1, AT4G39360, AT4G09855, PLS, AT4G39404, AT4G39838, RABH1c, AT4G40011, AT5G01260, AT5G01300, AT5G01542, LECRKA4.3, AT5G01570, FER1,
AT5G01760, CIPK15, SAUR21, AT5G01850, AT5G01880, AT5G01881, AT5G01990, AT5G02000, AT5G02230, HSC70-1, PRR7, AT5G02815, RHL2, IMPA-9, LPPgamma, AT5G03110, AT5G03350, AT5G03355, ATB' ALPHA, AT5G03545, FBA4, AT5G00935, HSFA3, AT5G04030, SDP1,
AT5G04060, AT5G04090, ACA3, PKS4, ZAT6, DME, AT5G04710, ADR1-L2, CPK1, AT5G05250, AT5G05400, DREB2A, PAI2, AT5G06040, AT5G01255, NHL3, FLA17, AT5G06570, ST2A, BON2, AT5G07315, APC3, GDH2, AT5G07770, AT5G08075,
SYP132, TCP11, AT5G08350, AT5G08650, AT5G08660, ATAF2, AT5G09620, ACT7, MES5, GRF6, AT5G11090, HY5, EMF1, AT5G11550, AT5G11650, NADP-ME2, AT5G11700, AT5G11710, AGP15, LOG8, AT5G12050, AT5G12340, AT5G12900, AT5G12930, AT5G01995,
AT5G02015, GILP, AT5G13200, SFC, AT5G13310, TBP1, AT5G13920, TT4, MPL1, IMD1, AT5G14210, RGLG2, AT5G14710, AT5G14720, AT5G14730, AT5G02335, LNG1, COL1, AT5G15853, AT5G15950, AT5G02495, AT5G16120, AT5G16200, AT5G16210, AT5G16800,
AT5G02595, SYP21, BPA1, AT5G17350, AT5G17460, AT5G02835, AT5G02855, AT5G18005, SAUR19, AT5G02865, AT5G18030, AT5G18130, GDH1, AT5G18310, AT5G18470, AT5G18650, AT5G02965, AT5G02985, AT5G03005, AT5G03015, AT5G19100, TSC10B, AT5G19875, AT5G20190, AT5G03325,
AT5G03335, CAF1b, NAC089, AT5G23340, TUB8, AT5G03755, TIP, AT5G24870, COL4, AT5G03985, MSS1, SFP1, AT5G27920, AT5G04595, AT5G04605, CYSD2, AT5G04685, AT5G05455, AT5G37490, AT5G38210, RBCS2B, AT5G39560, AT5G39570, UMAMIT40, AT5G40250,
AT5G06035, SIP1, AT5G40450, AT5G06085, AT5G41730, AT5G41740, AT5G41780, AT5G42050, AT5G42950, UBC18, AT5G43020, SPL2, AT5G43620, ATAUX2-11, AT5G43745, KCS20, AT5G43830, AT5G44060, AT5G44063, PHT4;6, AT5G44375, MIR168b, CYP707A3, AT5G45410, AT5G46085,
AT5G46090, FLS2, bHLH071, LON2, LIL3:2, BI1, AT5G47180, HAT2, AT5G07005, AT5G47380, PME5, NUDT2, AT5G47660, AT5G47740, PAT1, AT5G07295, AT5G49280, CLPC1, SWI1, AT5G51340, AT5G51780, AT5G51840, CYP715A1, AT5G52430, HCF106,
SCL8, AT5G07915, AT5G07925, AT5G07935, AT5G53440, ORG1, AT5G53540, YSL3, AT5G08035, AT5G08045, PSKR2, MAMI, AT5G08175, AT5G54300, AT5G08215, AT5G54860, PDC2, AT5G54970, VTC5, AT5G55530, AT5G55830, AT5G55860, ARP8, AT5G56190, Cpn60beta3,
AT5G56980, AT5G57410, COL5, AT5G08775, P1R1, WNK4, EXO70B1, FOLK, PMR5, AT5G58610, AT5G58720, DDB2, cPT4, ftsh9, HAI1, AT5G59480, AT5G59490, AT5G59500, MIR172e, RTFL5, AT5G59540, AT5G59732, AT5G59900, HTB4, AT5G08945,
AT5G59960, SIZ1, AT5G60680, AT5G61590, SLK2, BAG2, AT5G62130, MIR399c, AT5G62360, AT5G09060, CDF1, GSTU9, HVA22B, EB1B, AT5G62510, SRO5, TUB2, AT5G09125, AT5G09130, EMB2759, AT5G63375, emb2746, AT5G63490, AT5G63500, GAMMA CAL1,
ARI15, DGK2, NAC102, AT5G64120, AT5G64130, OPT4, AT5G64420, AT5G64430, AT5G09200, AT5G09205, AT5G09255, ABR1, ABCF5, AT5G64850, DPE1, AT5G65015, ANNAT2, ACX2, AT5G65120, TPPJ, TGA1, AT5G65300, AT5G65305, AT5G65380, AGP7,
GRF8, AT5G65440, AT5G65470, AT5G09405, GTE7, AT5G09415, WAVH2, AT5G65920, AT5G65925, CHY1, AT5G65950, AT5G09565, AT5G66052, AT5G66053, AT5G66120, ATRAD17, CPK28, AT5G66220, AT5G66230, AT5G66567, AT5G66568, PSBO1, AT5G66590, AT5G09775, AT5G66820,
AT5G66910, ABA1, AT5G09845, AT5G67220, IRX14-L, SKIP2, CGLD27, AT5G67550, ARLA1D
